# succinyl-CoA:3-oxo-acid CoA-transferase activity

Organism: Mus musculus
Source: Gene Ontology annotations
Aspect: molecular function
Evidence codes: IBA biological aspect of ancestor; IDA direct assay; IEA electronic annotation; ISA sequence alignment; ISO sequence orthology

Catalysis of the reaction: succinyl-CoA + a 3-oxo acid = succinate + a 3-oxo-acyl-CoA.

Genes annotated directly (3):
- Oxct1 (3-oxoacid CoA transferase 1): enables, IDA PMID:12534938; IEA; IBA; ISO
- Oxct2a (3-oxoacid CoA transferase 2A): enables, IDA PMID:12534938; IEA; IBA; ISA PMID:11090426
- Oxct2b (3-oxoacid CoA transferase 2B): enables, IEA; IBA

Identifier: GO:0008260
Synonyms: 3-oxoacid CoA-transferase activity; Succinyl-CoA:3-ketoacid-CoA transferase
Parent terms: is a CoA-transferase activity
